down 30min BMP4 vs ctrl hESC (Human) [19664995]
Homo sapiens, Enrichr library SILAC Phosphoproteomics

Study: PMID:19664995
Set type: proteins whose phosphorylation changes after a perturbation
Resource: http://amp.pharm.mssm.edu/lib/keacommandline.jsp

Genes (488):
H1-4, ARID1A, C11orf58, SEC61B, VIRMA, NUP35, PWP1, HTATSF1, LIG1, SSRP1, SSB, ZMYND8, FTSJ3, KRT18, CARHSP1, DPYSL2, TPX2, RRP1B, NELFE, GPATCH8, NKAP, PSMA5, SIPA1L2, BICRA, ZCCHC8,
ZNF687, RBM26, SUZ12, YLPM1, NCAPH2, EIF3C, USP42, CCDC8, EPS15, NOC2L, SRSF6, G3BP1, CLNS1A, CWC25, WTAP, AKAP13, GSE1, DYNC1LI1, SPECC1L, SNTB2, HUWE1, YBX1, ORC2, RTN4, YEATS2,
SMAD2, LSM5, NUP107, CUL4B, ZNF106, CAD, GTF2F1, NOP14, SACK1F, EZH2, TCEA1, DSG2, NIPBL, DMAP1, DBF4, SEC16A, HJURP, DNMT3B, TERF1, PSMD2, MED24, SRRT, SOX15, DAXX, PEBP1,
NOP56P1, FNBP1L, AGFG1, POU2F1, ZNF217, SCAF1, COPA, LIG3, FUBP1, ZNF609, HMGCS1, PELP1, MARCKS, NUP214, TP53BP1, CCDC6, ACIN1, PARN, TPD52L2, PPP4R2, ABLIM1, ILF3, SF1, JPT1, PNN,
SENP3, ZMYM3, SVIL, NPM1, TJAP1, RBM4, UPF1, SYMPK, CENPF, NIFK, PYM1, EIF2S2, TFPT, BMS1, RANBP2, NCOA5, BRD3, XRCC1, HCFC1, WDR33, SPP1, GORASP2, FNBP4, NELFB, UTF1,
RBM25, EIF4B, NOL4L, RBMX2, SRRM1, PDS5A, ZNF532, CHAF1B, GTF3C4, EIF4EBP2, FLNC, GTPBP1, H1-5, CPSF7, NUMA1, DBN1, CSTF2T, KRT8, KYAT3, AFAP1, BCLAF1, CCNYL1, CCDC86, RAB11FIP1, KAT7,
LMNA, KHDRBS1, MACF1, JPT2, NUFIP2, HDLBP, EIF5B, GTF2I, PTMA, LIN28A, FLII, GATAD2A, CALD1, TRIP12, USP10, CDK11A, YBX3, NSMCE3, TXLNA, CHTF18, SRSF9, PLEC, PA2G4, TLE1, RBM15B,
LMNB2, MRGBP, NCOR2, LAD1, DDX21, STUB1, USP24, RPTOR, OCIAD1, MCM2, CLSPN, ZNF638, TPR, ZNF592, PAXX, ESF1, SCRIB, NUP98, ACACA, ACD, CDK2, RPRD2, NAP1L4, IRF2BP2, DDX20,
PUM1, SIPA1L1, ELAVL1, BAG6, MDN1, BACC1, HNRNPA1, H1-2, UNG, THRAP3, ZC3HC1, USP36, ATXN2L, PEX1, DKC1, SLU7, CTNNB1, MERTK, PALM2AKAP2, CAAP1, HDGF, HACD3, NUP188, CCNT2, PPIL4,
NSUN5, VRK3, CTPS1, RBM14, AKAP12, RSF1, EEF1D, CFL1, MTA1, SRSF10, NUCLEOLIN, POLR1D, NOP2, ZC3H18, ZNF326, PHRF1, AFDN, DSP, CDK13, ZC3H4, NUP153, DDI2, YTHDC1, AKAP8, IGF2BP1,
CCNL2, EP300, NFRKB, HNRNPK, EIF3G, FASN, DDX51, SH3GL1, CTTN, CENPT, PKP4, SOX2, RBM5, JADE1, NOP58, MAP7, SURF6, PSIP1, MLF2, FAM76B, LSM14A, NAP1L1, EIF4EBP1, DDX10, VIM,
ZC3HAV1, BAIAP2L1, TCOF1, LIMA1, ANLN, GIGYF2, NUMB, RIF1, DPF2, XRN2, PPAN, RPLP2, HSPH1, MATR3, PAK2, PRPF31, UBE4B, DPPA4, EIF4ENIF1, L1TD1, MYBBP1A, SLTM, HNRNPU, TJP2, ZNF423,
AHNAK, FOXK2, MAP1B, TJP1, ADD1, SALL2, CHD8, TRIM71, CNOT12, BUD13, WAPL, IGF2BP2, SF3B2, RBMX, CHAMP1, ZC3H13, LOC728849, KANK1, LOC653441, CGN, KIAA1802, CHCHD3, ACLY, SRFBP1, FLNA,
FIP1L1, KMT2D, NUP88, DSTN, LRWD1, RALY, TACC3, RSRC2, PAICS, PRRC2C, TFIP11, ZMYM2, PLEKHG3, JMJD1C, UTP20, TBC1D15, RSL1D1, KCNMA1, ITSN1, CLASRP, SPECC1, HNRNPH1, SIN3A, TOPORS, SETDB1,
PCM1, EIF4G2, MAD1L1, AIF1L, CD2BP2, FYTTD1, HNRNPA2B1, SIRT1, WDR43, MEN1, U2AF2, INCENP, NSD1, PAK1, RASAL2, LARP4, POLR2A, G3BP2, NES, AMBRA1, TCF20, MARCKSL1, DNAJC5, DPYSL3, MBD3,
OBI1, SQSTM1, LMNB1, RBM39, SON, PCBP1, STRN3, RCOR2, PRRC2B, ACTA2, WDR3, EIF4A3, SPTBN1, LSM12, RAD18, STMN1, CECR2, CGNL1, ZYX, PABPN1, TERF2IP, RBM27, RBM15, DNTTIP2, LAS1L,
TFAP4, SUMO1, RPL12, RBBP6, LOC440577, HMGA1, POP1, MYEF2, CDCA8, GFPT1, PRRC2A, ZF113, YY1AP1, DYNC1I2, HNRPA3, ZNF462, MLLT1, CTR9, LRRFIP1, FNBP1, ARMC1, SF3B1, NONO, SMARCC2, EIF3J,
UBR4, CNOT2, MIOS, KDM2B, RPLP1, SUPT5H, RBM33, CDK12, TOE1, SMC4, PRP4K, USP7, ADRM1, RAVER1, RBM10, RPS3, COIL, SFPQ, KPNA3, NHERF1, SRRM2, CTDSPL2, TFDP1, TOP2A, NEDD4L,
KRI1, WDR26, TRIM28, KDM1A, VRTN, POLR1G, BAZ2A, BRD1, NUP50, RBM6, SRSF11, EIF4G1, ZNRF2, PXN, MAP7D1, SAMD1, RBBP8, RRM2, EPRS1, PEX19, VCL, FARP1, RRAS2, CTNND1, IRF2BPL,
LARP1, UBAP2L, KPNA2, TMF1, RPRD1B, PSPC1, HDAC2, BRWD1, PDS5B, MYC, EDC3, TMPO, CCNL1
